miley cyrus
Homo sapiens, Enrichr library Enrichr Users Contributed Lists 2020

Set type: gene lists contributed by users
Resource: https://maayanlab.cloud/Enrichr

Genes (53):
ALOX15B, AMACR, ANPEP, AOX1, BICD1, CACNA1D, CCK, COL4A6, COL9A1, CPLX3, CRISP3, CSTA, CYP27A1, CYP3A5, CYP4B1, DLX1, EFEMP1, EFS, ERG, FGFR2, FLRT3, FOXQ1, GATA3, GCNT2, GJA1,
HOXD10, ID4, INSM1, KRT15, KRT23, LSAMP, LTF, MEIS2, MIR205, MSMB, MUC4, MYOF, NEFH, NIPAL3, NTN4, OLFM4, SDK1, SERPINB5, SIM2, SLC14A1, SLC16A5, SLC2A5, THSD4, TNS4, TP63,
WIF1, ZBTB20, ZNF827
